# negative regulation of type I interferon-mediated signaling pathway (GO:0060339)

Organism: Mus musculus
Source: miEAA, GO Annotations indirect mature

microRNAs (51):
- mmu-let-7b-5p
- mmu-miR-10a-5p
- mmu-miR-10b-5p
- mmu-miR-1195
- mmu-miR-1199-5p
- mmu-miR-129-5p
- mmu-miR-149-5p
- mmu-miR-15a-5p
- mmu-miR-17-5p
- mmu-miR-185-5p
- mmu-miR-186-5p
- mmu-miR-1930-5p
- mmu-miR-1943-5p
- mmu-miR-1a-3p
- mmu-miR-206-3p
- mmu-miR-26a-5p
- mmu-miR-290a-5p
- mmu-miR-292a-5p
- mmu-miR-297b-3p
- mmu-miR-301b-3p
- mmu-miR-3082-5p
- mmu-miR-3086-3p
- mmu-miR-3089-5p
- mmu-miR-30e-5p
- mmu-miR-329-3p
- mmu-miR-335-5p
- mmu-miR-339-5p
- mmu-miR-3473a
- mmu-miR-34b-5p
- mmu-miR-362-3p
- mmu-miR-362-5p
- mmu-miR-466a-3p
- mmu-miR-466d-3p
- mmu-miR-466e-3p
- mmu-miR-466f-3p
- mmu-miR-466g
- mmu-miR-466i-3p
- mmu-miR-466m-3p
- mmu-miR-466o-3p
- mmu-miR-467f
- mmu-miR-467g
- mmu-miR-5098
- mmu-miR-5116
- mmu-miR-541-5p
- mmu-miR-665-3p
- mmu-miR-669f-3p
- mmu-miR-669m-3p
- mmu-miR-706
- mmu-miR-804
- mmu-miR-882
- mmu-miR-9-5p
